Organism: Homo sapiens
Source: Probes & Drugs

Targets (5):
- ALOX15 (arachidonate 15-lipoxygenase): biochemical pActivity 4.7
- AMPC: biochemical pActivity 5.0
- FBXO3 (F-box protein 3): biochemical pActivity 4.8
- KDM4E (lysine demethylase 4E): biochemical pActivity 4.65
- POLB (DNA polymerase beta): biochemical pActivity 4.1

Compound: PD226401
